Cell type: Mature endothelial cell, Subcutaneous adipose tissue
Species: Homo sapiens
Database: CellMarker 2.0
Cell Ontology: CL:0000115
Papers: Adipogenic potential of adipose stem cell subpopulations. Plastic and reconstructive surgery 2011 (PMID 21572381)
Tissue: Subcutaneous adipose tissue
Condition: normal

Marker genes (2):
- CD34 (CD34 molecule): experiment (PMID 21572381)
- PECAM1 (platelet and endothelial cell adhesion molecule 1): reported as CD31; experiment (PMID 21572381)
